TG(24:0/18:4(6Z,9Z,12Z,15Z)/24:1(15Z))
Homo sapiens, Harmonizome dataset HMDB Metabolites of Enzymes

Link: http://www.hmdb.ca/metabolites/HMDB47589
Set type: metabolite
Association: protein-metabolite associations by manual literature curation
Measurement: association by literature curation

Genes (34):
- APOA1 (apolipoprotein A1)
- APOA4 (apolipoprotein A4)
- APOA5 (apolipoprotein A5)
- APOB (apolipoprotein B)
- APOC3 (apolipoprotein C3)
- APOE (apolipoprotein E)
- CD36 (CD36 molecule (CD36 blood group))
- CEL (carboxyl ester lipase)
- CES1 (carboxylesterase 1)
- CETP (cholesteryl ester transfer protein)
- CPT1A (carnitine palmitoyltransferase 1A)
- CPT1B (carnitine palmitoyltransferase 1B)
- CPT2 (carnitine palmitoyltransferase 2)
- DGAT1 (diacylglycerol O-acyltransferase 1)
- DGAT2 (diacylglycerol O-acyltransferase 2)
- LIPA (lipase A, lysosomal acid type)
- LIPC (lipase C, hepatic type)
- LIPE (lipase E, hormone sensitive type)
- LIPF (lipase F, gastric type)
- LIPG (lipase G, endothelial type)
- LPL (lipoprotein lipase)
- MGLL (monoglyceride lipase)
- MOGAT1 (monoacylglycerol O-acyltransferase 1)
- MOGAT2 (monoacylglycerol O-acyltransferase 2)
- MOGAT3 (monoacylglycerol O-acyltransferase 3)
- MTTP (microsomal triglyceride transfer protein)
- P4HB (prolyl 4-hydroxylase subunit beta)
- PLB1 (phospholipase B1)
- PNLIP (pancreatic lipase)
- PNLIPRP1 (pancreatic lipase related protein 1)
- PNLIPRP2 (pancreatic lipase related protein 2 (gene/pseudogene))
- PNPLA3 (patatin like domain 3, 1-acylglycerol-3-phosphate O-acyltransferase)
- PNPLA4 (patatin like domain 4, phospholipase and triacylglycerol lipase)
- SLC27A1 (solute carrier family 27 member 1)
